Organism: Caenorhabditis elegans
Source: Alliance of Genome Resources disease annotations
Evidence codes: IEA electronic annotation

Associated genes (9):
- zmp-5 (Peptidase metallopeptidase domain-containing protein): implicated via orthology, IEA based on MMP1 (Hsa), MMP3 (Hsa)
- nhr-114 (Nuclear hormone receptor 114): marker via orthology, IEA based on NR1H3 (Hsa)
- zmp-6 (Peptidase metallopeptidase domain-containing protein): implicated via orthology, IEA based on MMP3 (Hsa)
- fzo-1 (Transmembrane GTPase fzo-1): implicated via orthology, IEA based on Mfn2 (Rno)
- mthf-1 (putative methylenetetrahydrofolate reductase (NADPH)): implicated via orthology, IEA based on MTHFR (Hsa)
- tol-1 (TIR domain-containing protein): implicated via orthology, IEA based on Tlr4 (Rno)
- nhr-208 (Nuclear Hormone Receptor family): marker via orthology, IEA based on NR1H3 (Hsa)
- paf-2 (Platelet-activating factor acetylhydrolase homolog 2): marker via orthology, IEA based on PLA2G7 (Hsa)
- paf-1 (1-alkyl-2-acetylglycerophosphocholine esterase): marker via orthology, IEA based on PLA2G7 (Hsa)

Disease: carotid stenosis
Narrowing or stricture of any part of the CAROTID ARTERIES, most often due to atherosclerotic plaque formation. Ulcerations may form in atherosclerotic plaques and induce THROMBUS formation. Platelet or cholesterol emboli may arise from stenotic carotid lesions and induce a TRANSIENT ISCHEMIC ATTACK; CEREBROVASCULAR ACCIDENT; or temporary blindness (AMAUROSIS FUGAX). (From Adams et al., Principles of Neurology, 6th ed, pp 822-3)
Identifier: DOID:13001
Synonyms: Carotid Artery Narrowing; Carotid Artery Narrowings; Carotid Artery Plaque; Carotid Artery Plaques; Carotid Artery Stenoses; Carotid Artery Stenosis
Parent terms: is a carotid artery disease; is a Arterial Occlusive Diseases
